Organism: Mus musculus
Source: MSigDB 2026.2.Mm, Mammalian Phenotype Ontology

Members (69):
Abcb4, Abcc12, Acot12, Agl, Ahr, Aldob, Alms1, Amfr, Anks6, Asah1, Atp7b, Bcs1l, Cbs, Ces2a, Cyp2c70, Cys1, Entpd1, F5, Gbe1, Glmp, Golga2, Habp2, Hc, Hmgcr, Hmox1,
Ift88, Il5, Kif12, Ldlr, Lep, Lepr, Lgals3, Lrp6, Ltbp1, Mc4r, Mfsd1, Mir122, Mks1, Mrps34, Nadk2, Ncoa5, Neu2, Nos2, Nwd1, Orm2, Pex1, Pgrmc1, Pkd2, Pkhd1, Plau,
Plaur, Plg, Proc, Ptcd1, Pygl, Rassf2, Rbm7, Rela, Relb, Rnf139, Rpgrip1l, S100a16, Sart1, Serpine1, Sidt2, Sirt3, Tet2, Tnip1, Xylt2

Gene list: MP_LIVER_FIBROSIS
invasion of fibrous connective tissue into the liver, often resulting from inflammation or injury
Exact source: MP:0003333
